Organism: Homo sapiens
Source: Probes & Drugs

Targets (8):
- PRKCQ (protein kinase C theta): biochemical pActivity 6.44
- CDK2 (cyclin dependent kinase 2): biochemical pActivity 5.85
- GSK3B (glycogen synthase kinase 3 beta): biochemical pActivity 9.42
- MAPT (microtubule associated protein tau): biochemical pActivity 7.64; cellular pActivity 7.24
- CDK5 (cyclin dependent kinase 5): biochemical pActivity 5.19
- PIM1 (Pim-1 proto-oncogene, serine/threonine kinase): biochemical pActivity 6.42
- GSK3A (glycogen synthase kinase 3 alpha): biochemical pActivity 9.76
- AAK1 (AP2 associated kinase 1): biochemical pActivity 6.7

Compound: GSK-3β inhibitor 13
